protein K6-linked ubiquitination
Homo sapiens, miEAA, miRPathDB GO Biological process mature

microRNAs (2):
hsa-miR-181a-5p hsa-miR-182-5p
